Curated Gene Ontology annotations of one organism
Evidence codes: EXP inferred from experiment

N-acylhexosamine oxidase activity (molecular function, GO:0050122)
- RRSL_02030 (N-acetyl-D-hexosamine oxidase): enables, EXP PMID:34709726

Organism: Ralstonia solanacearum UW551
